Organism: Mus musculus
Source: Alliance of Genome Resources disease annotations
Evidence codes: IEA electronic annotation

Associated genes (1):
- Piezo2 (piezo-type mechanosensitive ion channel component 2): implicated via orthology, IEA based on PIEZO2 (Hsa)

Disease: distal arthrogryposis type 3
A distal arthrogryposis characterized by distal arthrogryposis with short stature and cleft palate that has material basis in heterozygous mutation in the PIEZO2 gene on chromosome 18p11.22-p11.21.
Identifier: DOID:0111607
Synonyms: camptodactyly, cleft palate, and clubfoot; camptodactyly-cleft palate-clubfoot syndrome; DA3; distal arthrogryposis multiplex congenita, type 2a; distal arthrogryposis multiplex congenita, type IIa; Gordon syndrome
Parent terms: is a distal arthrogryposis; is a autosomal dominant disease; is a clubfoot; is a cleft palate; is a Congenital Hand Deformities
